Organism: Homo sapiens
Source: Gene Ontology annotations
Aspect: biological process
Evidence codes: IBA biological aspect of ancestor; IDA direct assay; IEA electronic annotation; IMP mutant phenotype; ISS sequence or structural similarity

Genes annotated directly (8):
- C3 (complement C3): involved in, ISS (has input amyloid-beta complex; has input APP; occurs in microglial cell; part of amyloid-beta clearance); ISS (has input amyloid-beta complex; occurs in microglial cell; part of amyloid-beta clearance; has input ComplexPortal:CPX-1134); IEA
- CD5L (CD5 molecule like): involved in, IMP PMID:26726878; IEA
- F2RL1 (F2R like trypsin receptor 1): involved in, IDA PMID:21501162
- GATA2 (GATA binding protein 2): involved in, IEA
- ITGA2 (integrin subunit alpha 2): involved in, IEA
- PLCG2 (phospholipase C gamma 2): acts upstream of or within, IMP (occurs in mature microglial cell; part of response to axon injury) PMID:32514138
- STAP1 (signal transducing adaptor family member 1): involved in, ISS (part of cellular response to lipopolysaccharide); IEA
- TREM2 (triggering receptor expressed on myeloid cells 2): acts upstream of, IMP (occurs in mature microglial cell; part of response to axon injury) PMID:32514138 | involved in, IMP PMID:28855300; IMP (occurs in microglial cell) PMID:33097708; ISS (occurs in synapse); IBA; 1 more

Genes annotated directly: involved in, ISS; IEA (4):
- ANO6 (anoctamin 6)
- APPL2 (adaptor protein, phosphotyrosine interacting with PH domain and leucine zipper 2)
- NCKAP1L (NCK associated protein 1 like)
- RAB31 (RAB31, member RAS oncogene family)

Further genes annotated to more specific terms (1):
ABCA7

GO term: positive regulation of phagocytosis, engulfment
Any process that activates or increases the frequency, rate or extent of the internalization of bacteria, immune complexes and other particulate matter or of an apoptotic cell by phagocytosis.
Identifier: GO:0060100
Parent terms: is a positive regulation of phagocytosis; is a regulation of phagocytosis, engulfment; is a positive regulation of membrane invagination
Regulates: positively regulates phagocytosis, engulfment
Child terms with annotated genes: positive regulation of engulfment of apoptotic cell (2)
